Levomethadyl Acetate Action Action Pathway
Rattus norvegicus, SMPDB, Enrichment Map gene sets

Identifier: SMP0000677
Note: members projected from human orthologs

Genes (27):
Atp1a4, Scn1b, Atp1a3, Chrnb2, Atp1b1, Grin1, Cacna1a, Scn10a, Adra1a, Grin2a, Slc6a2, Atp1b2, Cacnb1, Pomc, Cacna2d2, Fxyd2, Drd1, Kcnd2, Htr1a, Slc6a3, Slc6a4, Chrna4, Atp1a2, Oprm1, Atp1a1,
Pcsk2, Atp1b3
